Gene list: GPAA1
Species: Homo sapiens
Database: Harmonizome dataset Pathway Commons Protein-Protein Interactions
Description: glycosylphosphatidylinositol anchor attachment 1. Posttranslational glycosylphosphatidylinositol (GPI) anchor attachment serves as a general mechanism for linking proteins to the cell surface membrane. The protein encoded by this gene presumably functions in GPI anchoring at the GPI transfer step. The mRNA transcript is ubiquitously expressed in both fetal and adult tissues. The anchor attachment protein 1 contains an N-terminal signal sequence, 1 cAMP- and cGMP-dependent protein kinase phosphorylation site, 1 leucine zipper pattern, 2 potential N-glycosylation sites, and 8 putative transmembrane domains. [provided by RefSeq, Jul 2008] (NCBI Entrez Gene Database, 8733)
Link: http://www.ncbi.nlm.nih.gov/gene/8733
Set type: interacting protein
Association: protein-protein associations from low-throughput or high-throughput protein-protein interaction data
Measurement: association by data aggregation

Genes (14):
- ALPP (alkaline phosphatase, placental)
- EIF3E (eukaryotic translation initiation factor 3 subunit E)
- GRIK5 (glutamate ionotropic receptor kainate type subunit 5)
- NRF1 (nuclear respiratory factor 1)
- PIGK (phosphatidylinositol glycan anchor biosynthesis class K)
- PIGS (phosphatidylinositol glycan anchor biosynthesis class S)
- PIGT (phosphatidylinositol glycan anchor biosynthesis class T)
- PIGU (phosphatidylinositol glycan anchor biosynthesis class U)
- PIN1 (peptidylprolyl cis/trans isomerase, NIMA-interacting 1)
- PLAUR (plasminogen activator, urokinase receptor)
- PRR13 (proline rich 13)
- TUBA4A (tubulin alpha 4a)
- TUBB (tubulin beta class I)
- UBC (ubiquitin C)
